Organism: Homo sapiens
Source: MSigDB 2026.2.Hs, GO biological process

Members (8):
ABCA3 ACSL3 APOC1 CAPN2 LDLR MFSD2A RAB38 SCARB1

Gene set: GOBP_REGULATION_OF_PHOSPHATIDYLCHOLINE_METABOLIC_PROCESS
regulation of phosphatidylcholine metabolic process
Exact source: GO:0150172
